Organism: Homo sapiens
Source: ChEA3 tissue library, lung
Content: genes co-expressed with the factor in samples of this tissue

Co-expressed genes (300):
SH2D5 MARCHF4 DRAP1 TMEM158 SYDE1 NKX2-6 GPR176 WNT5B ERCC2 NT5E LOX MAGEA5P FLNC RGMB GREM1 FGD1 DKK3 HMGA2 KIAA1549L RP11-424C20.2 LOXL2 AC008522.1 UBE2SP1 FOXL1 CARM1
RFLNA CTB-50L17.10 CLIP3 GAGE12J TSLIG3A MFGE8 AXL GAGE2E PLOD3 P3H3 SCARF2 TRAM2 SMURF2 CHAC1 H2AB2 FRMD6 CORO2B TUBB6 CHRM2 RHOXF2 EIF2AK4 H2AB3 RP11-1166P10.1 FOSL1 BCAR1
PEA15 FMN2 RP11-805F19.4 CLIP2 CTAG1B SALL3 AP2A1 AK5 WNT5A NTF3 CTC-360G5.8 TMEM200A CTD-2085J24.5 RANGAP1 CNTNAP1 DCTN1 DBN1 HNRNPUP1 ACTN1 RP11-73M18.2 VEGFC SRGAP2D CTAG1A NID2 DRP2
NUDT11 MARVELD1 MAP4 EVI5L AK4P3 SLC39A13 GAS6 SEPTIN11 TTYH3 PRRX2 RRS1 RIN1 EVA1B MAP1A TPM2 EXT1 LARP6 PCDHGA3 CCDC85B KCNMA1 COL1A1 FJX1 CIZ1 FST CDK15
TAF6 HOXB4 PIK3R2 RAB3B ANKRD52 KIRREL1 HMGN2P6 FKBP10 PHC1P1 ARSJ ZDHHC8 LOXL1 UACA DAPK3 FGF5 CHPF2 PLOD1 ANO10 SRM AP1S1 KIF7 MAP2K2 MMP14 PCDHGB5 NTSR1
MAGED4B CBARP PDLIM7 LMNB2 RAB11FIP5 MAGEA4 ATAD3A SCRN1 TNFRSF10D HOXB6 ZNF469 CTC-281F24.5 TOR4A VIM EFEMP2 GPX8 ELK1 EHD2 CEACAMP9 RUSC2 GJA3 ITGA5 E2F7 PCDHGA7 WLS
EPG5 SH3BP5L RP11-100G15.7 RTL8C RP11-87N3.6 CSPG4 CALU COL12A1 NPTX1 PPP1R18 AP3D1 PLIN3 SMG9 RAI14 NLGN2 ARHGDIA ANO4 PCDHGB4 COL6A1 BDKRB1 ELFN1 MXRA8 CKAP4 ENTREP3 FN1
COL6A2 KLC2 CLPTM1 MICAL2 CEND1 CD248 NUMBL PRDM8 SCN9A PASD1 COL6A3 SCYL1 VGF PARVA STC2 ITGB1 NLRP10 SEC61A1 HMGN2P3 GALNT2 PSMD2 LLGL1 ZNF804A TDRD12 EPHB2
NT5DC2 IKBIP ADAM19 CSDC2 GPR37 CAP2 NCDN CCDC86 IL12A FSCN1 GGN GABRB1 HOMER3 SHC1 HTR7 WIZ POFUT2 MAP7D1 CAVIN1 LINC02693 GNA12 DLG4 MAPKAP1 SDF4 SMTN
ELOVL4 SZRD1 SALL1 CTD-2228K2.1 BACE1 TIMP2 CERCAM DMWD SCN8A NACC1 FZD7 RIC8A GALNT5 ZC3H7B UBA1 PCDHGC5 TPD52L2 CLMP MEIS3 YKT6 NPR2 TUBB DHX16 PLPPR2 LETM1
MGAT5 PKN3 RP11-100G15.10 AHRR PHLDA1 SYPL2 PPM1AP1 NIBAN2 SGTA KLF16 DIRAS1 SPINDOC ATP5MF-PTCD1 SUPT5H PFN2 SCARA3 GPSM1 ZBTB47 SERPINB7 SGCB ATP8B2 MAP4K4 EVC SART1 PXDN
FNDC4 DPF1 HNRNPA1P13 FAM171A2 GYS1 PAF1 TM6SF2 SLC27A4 LRRC59 FZD2 POFUT1 LYPD1 NRIP3 PCDHGA4 PRKACA MYPN LTBP1 HNRNPUL1 WDR1 TOMM40 PFKM CLDN11 HOXB3 NOP14 ADAMTS2

Transcription factor: FOXD1 (forkhead box D1)
